Set: CAMK2D
Species: Homo sapiens
Database: Harmonizome dataset Pathway Commons Protein-Protein Interactions
Description: calcium/calmodulin-dependent protein kinase II delta. The product of this gene belongs to the serine/threonine protein kinase family and to the Ca(2+)/calmodulin-dependent protein kinase subfamily. Calcium signaling is crucial for several aspects of plasticity at glutamatergic synapses. In mammalian cells, the enzyme is composed of four different chains: alpha, beta, gamma, and delta. The product of this gene is a delta chain. Alternative splicing results in multiple transcript variants encoding distinct isoforms. Distinct isoforms of this chain have different expression patterns.[provided by RefSeq, Nov 2008] (NCBI Entrez Gene Database, 817)
Link: http://www.ncbi.nlm.nih.gov/gene/817
Set type: interacting protein
Association: protein-protein associations from low-throughput or high-throughput protein-protein interaction data
Measurement: association by data aggregation

Genes (1347):
AAK1, AARS1, ABCD1, ABCD3, ABL1, ABL2, ABLIM1, ABLIM3, ACACA, ACLY, ACOT8, ACOX1, ACOX3, ACTB, ACTBL2, ACTC1, ACTG1, ACTG2, ACTL6A, ACTN1, ACTN2, ACTN3, ACTN4, ACTR2, ACTR3,
ACVR1, ACVR1B, ACVR2B, ADAM28, ADCK1, ADIPOR1, ADK, ADNP, AFAP1, AFDN, AFF4, AFG3L2, AGPAT5, AGRN, AHCY, AHNAK, AIMP1, AIMP2, AKAP5, AKAP8, AKAP9, ALAD, ALB, ALDH18A1, ALDH1L2,
ALDH2, ALDH3A2, ALDOA, ALPK3, ALYREF, ANAPC5, ANAPC7, ANKRD28, ANP32A, ANXA1, ANXA2, ANXA6, AP1B1, AP2A1, AP2A2, AP2B1, AP2M1, AP2S1, AP3B1, AP3B2, AP3D1, APEH, APOB, ARAF, ARFGEF2,
ARG1, ARHGAP17, ARHGAP21, ARHGAP4, ARHGEF11, ARHGEF12, ARHGEF2, ARHGEF6, ARHGEF7, ARL2BP, ARPC1A, ARPC2, ARPC3, ARPC4, ARPC5, ARPC5L, ARR3, ARRB1, ARRB2, ASAH1, ATAD1, ATAD3A, ATAD3B, ATAD3C, ATF2,
ATG7, ATL3, ATM, ATP1A1, ATP1A2, ATP1A3, ATP1A4, ATP2A1, ATP2A2, ATP2A3, ATP2B1, ATP2B2, ATP2B3, ATP2B4, ATP4A, ATP5F1A, ATP5F1B, ATP5F1C, ATP5MF, ATP6V1A, ATP6V1B2, ATP6V1H, ATR, ATXN10, AURKA,
AURKB, AZI2, BABAM2, BAG6, BCAP31, BCLAF1, BLK, BMP2K, BMPR1A, BOLA2, BRAF, BRD3, BSN, BTK, BUB3, BZW2, C1QBP, C2CD5, CACNA1A, CACNA1B, CACNA1C, CACNA1D, CACNA1E, CACNA2D2, CACNA2D3,
CACNB1, CACNB2, CACNB3, CACNB4, CACNG2, CACNG3, CACNG4, CACNG8, CAD, CALCOCO2, CALM1, CALR, CAMK1D, CAMK2A, CAMK2B, CAMK2G, CAMKK2, CAND1, CANX, CAP1, CAPN1, CAPN2, CAPRIN1, CAPZA1, CAPZA2,
CAPZB, CARD9, CARS1, CAT, CATSPER1, CATSPER2, CATSPER3, CATSPER4, CATSPERB, CATSPERD, CATSPERG, CAVIN1, CAVIN3, CBFB, CBLB, CBR1, CCM2L, CCNH, CCNT1, CCT2, CCT3, CCT4, CCT5, CCT6A, CCT7,
CCT8, CD5, CD59, CDA, CDC37, CDC42BPA, CDC5L, CDK1, CDK12, CDK13, CDK2, CDK3, CDK4, CDK5, CDK7, CDK9, CDKN1A, CDYL, CEACAM1, CENPF, CEP192, CEP76, CFL1, CFL2, CHCHD3,
CHEK1, CHI3L1, CHLSN, CHMP2A, CHUK, CKAP4, CLGN, CLIC1, CLIC2, CLK1, CLNS1A, CLTA, CLTB, CLTC, CNGA1, CNGB1, CNOT10, CNOT11, CNOT3, COL8A1, COLGALT1, COPA, COPB1, COPB2, COPE,
COPG1, COPG2, COPRS, COQ8A, CORO1B, CORO1C, CORO7, CPNE1, CPSF6, CPT1A, CREB1, CREM, CSDE1, CSE1L, CSK, CSN2, CSNK1A1, CSNK1A1L, CSNK1D, CSNK1E, CSNK1G1, CSNK1G2, CSNK1G3, CSNK2A1, CSNK2A2,
CSNK2B, CSTF3, CTNNA1, CTNND1, CTPS1, CTPS2, CTTN, CUL4A, CUL4B, CUL5, CYC1, CYFIP1, CYFIP2, CYLD, CYRIA, CYRIB, DAPK3, DARS1, DBN1, DCD, DCK, DCLK3, DCTN2, DCTPP1, DDB1,
DDOST, DDR1, DDX1, DDX17, DDX20, DDX21, DDX39B, DDX3X, DDX5, DDX6, DGKE, DGKZ, DHCR24, DHCR7, DHX15, DHX9, DKC1, DLAT, DLD, DLG1, DLG4, DLST, DNAJA1, DNAJA2, DNAJB11,
DNAJB12, DNAJC10, DNAJC13, DNAJC9, DNM1, DNM1L, DNM2, DNM3, DOCK8, DOK1, DOK2, DPYSL2, DSC1, DSG1, DSP, DST, DUT, DYNC1H1, DYNC1I2, DYNC1LI1, DYNC1LI2, DYNLL1, DYRK1A, ECPAS, ECSIT,
EEA1, EEF1A1, EEF1A2, EEF1D, EEF1G, EEF2, EFTUD2, EGFR, EIF2AK1, EIF2AK4, EIF3A, EIF3B, EIF3C, EIF3D, EIF3E, EIF3F, EIF3G, EIF3H, EIF3I, EIF3J, EIF3L, EIF4A1, EIF4A2, EIF4A3, EIF4B,
EIF4G1, EIF4G3, ELAVL1, ELMO2, ENO1, EP400, EPB41L1, EPB41L3, EPHA2, EPHA5, EPHA7, EPHB1, EPHB2, EPHB3, EPHB4, EPPK1, EPRS1, ERBIN, ERC1, ERGIC3, ERH, ERLIN1, ERLIN2, ESYT1, ESYT2,
ETV3, EWSR1, EXOC5, EXOSC10, EZR, FAF2, FAM120A, FAM171B, FAR1, FASN, FBL, FBXO22, FDFT1, FER, FES, FGFR1, FGR, FHL2, FKBP1B, FKBP8, FLG2, FLII, FLNA, FLNB, FN1,
FOSL1, FOXP1, FRYL, FSCN1, FUS, FYN, G3BP1, G3BP2, GAK, GALK1, GANAB, GAPDH, GAPVD1, GARS1, GART, GCN1, GEMIN4, GEMIN5, GFPT1, GFPT2, GMFB, GMPS, GNA12, GNA13, GNAI2,
GNAI3, GNAL, GNAO1, GNAS, GNAT3, GNL3, GOLGA2, GOLGB1, GPRC5A, GRAMD1A, GRB2, GRIA1, GRIA2, GRIA3, GRIA4, GRIN1, GRIN2A, GRIN2B, GRIN2C, GRIN2D, GRK2, GRK3, GRWD1, GSK3A, GSK3B,
GSN, GSTM1, GSTM3, GSTP1, GTF2I, GYS1, H1-1, H1-10, H1-2, H2AC19, H2AC21, H2AX, H2BC17, H2BC9, H3C2, H4C6, HACD3, HADHA, HADHB, HARS1, HAT1, HAUS2, HCK, HDAC1, HDAC2,
HDAC4, HDAC6, HEATR3, HEBP1, HES1, HIPK1, HMGB1, HNF4A, HNMT, HNRNPA0, HNRNPA1, HNRNPA2B1, HNRNPA3, HNRNPAB, HNRNPC, HNRNPD, HNRNPDL, HNRNPF, HNRNPH1, HNRNPH2, HNRNPK, HNRNPL, HNRNPM, HNRNPR, HNRNPU,
HNRNPUL1, HNRNPUL2, HRAS, HRNR, HSD17B4, HSF1, HSP90AA1, HSP90AA2P, HSP90AA4P, HSP90AB1, HSP90AB2P, HSP90AB4P, HSP90B1, HSPA1B, HSPA1L, HSPA4, HSPA5, HSPA6, HSPA8, HSPA9, HSPB1, HSPD1, HSPH1, HTATSF1, HTR3A,
HTR3B, HTR3C, HTR3D, HTRA1, IARS1, IDH1, IDH2, IDS, IFNG, IFNGR1, IFNGR2, IGF1R, IGF2BP1, IGF2BP3, IKBIP, IKBKB, IKBKE, IKBKG, ILF2, ILF3, ILKAP, IMMT, IMPDH2, INPPL1, INSR,
IPO5, IPO7, IPO8, IPO9, IQGAP1, ITGB2, ITGB4, ITPR1, ITPR2, ITPR3, JAK1, JAK2, JUP, KARS1, KCNAB1, KCNJ11, KCTD12, KHSRP, KIF5A, KIF5B, KIF5C, KIT, KLB, KLC1, KPNB1,
KRT1, KRT10, KRT13, KRT14, KRT15, KRT16, KRT17, KRT18, KRT19, KRT2, KRT4, KRT5, KRT6A, KRT6B, KRT7, KRT73, KRT77, KRT78, KRT8, KRT80, KRT9, KTN1, LAMB2, LANCL1, LARP1,
LARP4B, LARS1, LBR, LCP1, LEO1, LGALS1, LGALS3BP, LIMA1, LIMK1, LIMK2, LMAN2, LMNA, LMO7, LPCAT1, LPCAT2, LRP11, LRPPRC, LRRC8C, LRRFIP2, LSM14A, LUC7L2, LUZP1, LYN, LYZ, M6PR,
MAP1B, MAP2K1, MAP2K2, MAP3K1, MAP3K11, MAP3K14, MAP3K2, MAP3K3, MAP3K4, MAP3K7, MAP4K2, MAP4K5, MAPK1, MAPK14, MAPK15, MAPK3, MAPK6, MAPK8, MAPK9, MARK1, MARK2, MARK3, MARK4, MARS1, MATR3,
MAX, MCM2, MCM3, MCM4, MCM6, MCOLN1, MCOLN2, MCOLN3, MDM2, MDN1, MELK, MET, MLEC, MLLT1, MNAT1, MOB1A, MOGS, MPRIP, MRE11, MRPL53, MSH2, MSH6, MTA2, MTOR, MTREX,
MVP, MYBBP1A, MYC, MYH10, MYH14, MYH9, MYL12A, MYL6, MYO18A, MYO1A, MYO1B, MYO1C, MYO1E, MYO1F, MYO3B, MYO6, MYOCD, MZT2B, NAA10, NABP2, NAP1L1, NAT10, NCAPG, NCK2, NCKAP1L,
NCOA1, NCOA2, NCSTN, NDUFAF3, NDUFS1, NDUFS2, NEDD8, NEFL, NEK11, NEK9, NEXN, NFAT5, NFATC1, NFATC2, NFATC3, NFATC4, NIBAN1, NIP7, NKTR, NLK, NOLC1, NOMO1, NONO, NOP10, NOP2,
NOP56, NPM1, NQO2, NR1H4, NRDC, NSF, NSUN2, NTRK1, NUAK1, NUCLEOLIN, NUDT1, NUMA1, NUP93, OGA, OGDH, OGDHL, OLA1, OPA1, OPLAH, ORAI1, OTULINL, P2RX1, P3H1, P4HB, PABPC1,
PABPC3, PABPC4, PAICS, PAK4, PAK5, PARP1, PAWR, PCBP1, PCBP2, PCMT1, PDCD6, PDCD6IP, PDE4A, PDE4D, PDHA1, PDHB, PDIA4, PDIA6, PDK3, PDLIM7, PDPK1, PDZD11, PFKFB3, PFKL, PFKP,
PHB1, PHGDH, PHKA2, PHKG2, PHLDB2, PIGK, PIK3C2A, PIM1, PIP4K2C, PKM, PKMYT1, PKN1, PKN2, PKN3, PLAA, PLEC, PLIN3, PLK1, PLK4, PLOD1, PLS1, PLS3, POLD1, POLR1A, POLR1B,
POLR1C, POLR1F, POLR2E, POTEKP, PPA2, PPIA, PPL, PPM1A, PPM1B, PPP1CA, PPP1CB, PPP1CC, PPP1R12A, PPP1R9B, PPP2CB, PPP2R1A, PPP2R2A, PPP3CA, PPP6R3, PPT1, PRDX1, PRKAA1, PRKAA2, PRKAB1, PRKAB2,
PRKACA, PRKACB, PRKAG1, PRKAG2, PRKCA, PRKCB, PRKCD, PRKCG, PRKCQ, PRKCSH, PRKD2, PRKDC, PRMT1, PRMT5, PRP4K, PRPF19, PRPF4, PRPF6, PRPF8, PRR4, PSMA2, PSMA4, PSMA6, PSMA7, PSMB1,
PSMB4, PSMC1, PSMC2, PSMC3, PSMC4, PSMC5, PSMC6, PSMD1, PSMD11, PSMD12, PSMD13, PSMD14, PSMD2, PSMD3, PSMD4, PSMD6, PSMD7, PTBP1, PTK2, PTK2B, PTK6, PTPN11, PTPN18, PUF60, QARS,
QDPR, QPCTL, RAB11FIP5, RACGAP1, RACK1, RAD50, RAI14, RAN, RANBP2, RANGAP1, RARS1, RBBP4, RBBP7, RBM10, RBMS2, RBMX, RBPJ, RCC2, RCN1, RFC4, RIF1, RIPK2, RNF130, RNH1, RNPEP,
ROCK2, RPA1, RPL10, RPL10A, RPL11, RPL12, RPL13, RPL13A, RPL14, RPL15, RPL17, RPL18, RPL18A, RPL19, RPL21, RPL22, RPL23, RPL23A, RPL24, RPL26, RPL27, RPL27A, RPL28, RPL3, RPL30,
RPL31, RPL35, RPL35A, RPL36, RPL37A, RPL4, RPL5, RPL6, RPL7, RPL7A, RPL8, RPLP0, RPLP1, RPLP2, RPN1, RPN2, RPS10, RPS11, RPS12, RPS13, RPS14, RPS15A, RPS16, RPS17, RPS18,
RPS19, RPS2, RPS20, RPS21, RPS23, RPS24, RPS25, RPS26, RPS27, RPS27L, RPS28, RPS29, RPS3, RPS3A, RPS4X, RPS5, RPS6, RPS6KA1, RPS6KA2, RPS6KA3, RPS6KA4, RPS6KA6, RPS7, RPS8, RPS9,
RPSA, RRAD, RRAS, RRBP1, RRM1, RUNX1, RUVBL1, RUVBL2, RXRA, RYR1, RYR2, RYR3, S100A6, S100A8, S100A9, SACK1A, SACK1H, SAFB2, SAG, SART3, SCAMP3, SCCPDH, SCFD2, SCIN, SCN5A,
SCYL1, SCYL2, SDC3, SDF2L1, SDHA, SEC16A, SEC23B, SEC63, SERBP1, SERPINB12, SERPINB8, SERPINH1, SF3A1, SF3B1, SF3B2, SF3B3, SF3B4, SFPQ, SFXN3, SGK1, SGPL1, SH3BP1, SH3BP4, SHC1, SHMT2,
SIK2, SIK3, SLC10A1, SLC10A2, SLC10A6, SLC12A1, SLC12A2, SLC12A3, SLC13A1, SLC13A2, SLC13A3, SLC13A4, SLC13A5, SLC17A1, SLC1A1, SLC1A2, SLC1A3, SLC1A5, SLC1A6, SLC1A7, SLC20A1, SLC20A2, SLC22A15, SLC22A16, SLC22A4,
SLC22A5, SLC23A1, SLC23A2, SLC24A1, SLC24A2, SLC24A3, SLC24A4, SLC24A5, SLC25A12, SLC25A13, SLC25A24, SLC25A3, SLC25A4, SLC28A1, SLC28A2, SLC28A3, SLC34A1, SLC34A2, SLC34A3, SLC38A1, SLC38A2, SLC38A3, SLC38A5, SLC3A2, SLC4A10,
SLC4A8, SLC5A1, SLC5A11, SLC5A2, SLC5A3, SLC5A4, SLC5A5, SLC5A6, SLC5A7, SLC5A8, SLC5A9, SLC60A2, SLC6A1, SLC6A11, SLC6A12, SLC6A13, SLC6A14, SLC6A15, SLC6A19, SLC6A2, SLC6A20, SLC6A3, SLC6A5, SLC6A6, SLC6A7,
SLC6A8, SLC6A9, SLC7A5, SLC7A6, SLC7A7, SLC8A1, SLC8A2, SLC8A3, SLC9A1, SLC9A2, SLC9A3, SLC9A4, SLC9A5, SLC9B1, SLC9C2, SLK, SMAD2, SMAD4, SMARCA4, SMARCA5, SMARCB1, SMC2, SMC4, SMTN, SMU1,
SNRNP200, SNRNP40, SNRPA1, SNRPB2, SNRPD1, SNRPD2, SNRPD3, SNRPE, SOS1, SPATA2, SPATA24, SPATA2L, SPECC1, SPECC1L, SPEG, SPIN1, SPIN3, SPINDOC, SPR, SPTAN1, SPTBN1, SQOR, SQSTM1, SRC, SRI,
SRP14, SRP9, SRPK1, SRPK2, SRPRA, SRRM2, SRSF10, SSB, SSBP1, SSR1, STAT1, STAT3, STAU1, STIM1, STIP1, STK10, STK16, STK3, STK33, STK38, STK4, STRAP, STXBP2, SUB1, SUMO1,
SUN2, SURF4, SVIL, SYK, SYNCRIP, SYNPO, TAB1, TANK, TAOK1, TAOK2, TAOK3, TARS1, TBK1, TBKBP1, TCF12, TCOF1, TCP1, TEC, TECR, TESK2, TF, TFAM, TFG, TGFBR1, TGM3,
THOC2, THRAP3, TIMM50, TKT, TLE1, TMED10, TMED2, TMED9, TMEM94, TMOD3, TMPO, TMX1, TNFRSF14, TNIK, TNK1, TNK2, TNPO1, TNPO2, TP53, TP53BP1, TPCN1, TPCN2, TPD52, TPM1, TPM2,
TPP1, TPR, TRAP1, TRDN, TRIM21, TRIM28, TRIP13, TRPA1, TRPC1, TRPC3, TRPC4, TRPC4AP, TRPC5, TRPC6, TRPC7, TRPM1, TRPM2, TRPM3, TRPM6, TRPM7, TRPM8, TRPV1, TRPV2, TRPV3, TRPV4,
TRPV5, TRPV6, TRRAP, TSN, TTN, TUBA1A, TUBA1B, TUBA1C, TUBA3C, TUBA4A, TUBA8, TUBAL3, TUBB, TUBB1, TUBB2A, TUBB3, TUBB4A, TUBB4B, TUBB8, TUFM, TWF1, TXN, TYK2, UACA, UBA1,
UBA52, UBA7, UBB, UBC, UBE3C, UBR5, UGDH, ULK3, UPF1, UQCRC2, USP15, UTRN, VARS1, VAV2, VAV3, VCP, VDAC2, VIM, VPS35, WASF3, WASHC5, WDR1, WDR26, WDR77, WEE1,
XPO1, XPO4, XPO7, XPOT, XRCC4, XRCC5, XRCC6, XRN2, YBEY, YBX1, YBX3, YES1, YWHAB, YWHAE, YWHAG, YWHAH, YWHAQ, YWHAZ, ZMPSTE24, ZNF326, ZRANB2, ZWILCH
